Pathway: FOXA1 transcription factor network
Species: Mus musculus
Database: NCI-Nature Pathway Interaction Database, Enrichment Map gene sets
Note: members projected from human orthologs

Genes (38):
- Ap1b1 (adaptor protein complex AP-1, beta 1 subunit)
- Apob (apolipoprotein B)
- Ar (androgen receptor)
- Atp5pf (ATP synthase peripheral stalk subunit F6)
- Brca1 (breast cancer 1, early onset)
- Cdkn1b (cyclin dependent kinase inhibitor 1B)
- Cebpb (CCAAT/enhancer binding protein beta)
- Col18a1 (collagen, type XVIII, alpha 1)
- Crebbp (CREB binding protein)
- Cyp2c55 (cytochrome P450, family 2, subfamily c, polypeptide 55)
- Dscam (DS cell adhesion molecule)
- Ep300 (E1A binding protein p300)
- Esr1 (estrogen receptor 1 (alpha))
- Fos (Fos proto-oncogene, AP-1 transcription factor subunit)
- Foxa1 (forkhead box A1)
- Foxa2 (forkhead box A2)
- Foxa3 (forkhead box A3)
- Gcg (glucagon)
- Ins2 (insulin II)
- Jun (Jun proto-oncogene, AP-1 transcription factor subunit)
- Ncoa3 (nuclear receptor coactivator 3)
- Ndufv3 (NADH:ubiquinone oxidoreductase core subunit V3)
- Nfia (nuclear factor I/A)
- Nfic (nuclear factor I/C)
- Nkx3-1 (NK3 homeobox 1)
- Nr2f2 (nuclear receptor subfamily 2, group F, member 2)
- Nrip1 (nuclear receptor interacting protein 1)
- Pisd (phosphatidylserine decarboxylase)
- Pou2f1 (POU domain, class 2, transcription factor 1)
- Prdm15 (PR domain containing 15)
- Scgb1a1 (secretoglobin, family 1A, member 1)
- Serpina1d (serine (or cysteine) peptidase inhibitor, clade A, member 1D)
- Sftpa1 (surfactant associated protein A1)
- Sftpd (surfactant associated protein D)
- Shh (sonic hedgehog signaling molecule)
- Sp1 (trans-acting transcription factor 1)
- Vtn (vitronectin)
- Xbp1 (X-box binding protein 1)
